GO term: mitochondrial ATP-gated potassium channel complex
Species: Rattus norvegicus
Database: Gene Ontology annotations
Description: A protein-containing complex that is capable of the ATP-dependent diffusion of a potassium ion across the mitochondrial inner membrane.
Identifier: GO:0062157
Parent terms: is a potassium channel complex
Aspect: cellular component
Evidence codes: IEA electronic annotation; ISO sequence orthology; ISS sequence or structural similarity

Genes annotated directly (2):
- Abcb8 (ATP binding cassette subfamily B member 8): part of, ISS; IEA; ISO
- Ccdc51 (coiled-coil domain containing 51): part of, ISS; ISO
